Organism: Mus musculus
Source: Alliance of Genome Resources disease annotations
Evidence codes: IEA electronic annotation; TAS traceable author statement

Associated genes (33):
- Sclt1 (sodium channel and clathrin linker 1): implicated, TAS (Sclt1<Tg(CAG-sb10)1Dla>) PMID:28486600
- Cys1 (cystin 1): implicated, TAS (Cys1<cpk>) PMID:8800407; TAS (Cys1<cpk>) PMID:4032601; TAS (Cys1<cpk>) PMID:7062441; 3 more
- Cdc25a (cell division cycle 25A): marker via orthology, IEA based on CDC25A (Hsa), Cdc25a (Rno) | implicated via orthology, IEA based on Cdc25a (Rno)
- Mtor (mechanistic target of rapamycin kinase): implicated via orthology, IEA based on Mtor (Rno)
- Nek8 (NIMA (never in mitosis gene a)-related expressed kinase 8): implicated, TAS (Nek8<jck>) PMID:8510385
- Cyp4a12a (cytochrome P450, family 4, subfamily a, polypeptide 12a): marker via orthology, IEA based on Cyp4a8 (Rno)
- Cyp4a10 (cytochrome P450, family 4, subfamily a, polypeptide 10): marker via orthology, IEA based on Cyp4a1 (Rno)
- Cyp4a14 (cytochrome P450, family 4, subfamily a, polypeptide 14): marker via orthology, IEA based on Cyp4a2 (Rno), Cyp4a3 (Rno)
- Gpbar1 (G protein-coupled bile acid receptor 1): marker via orthology, IEA based on GPBAR1 (Hsa)
- Cyp4a32 (cytochrome P450, family 4, subfamily a, polypeptide 32): marker via orthology, IEA based on Cyp4a1 (Rno)
- Pkd1 (polycystin 1, transient receptor potential channel interacting): implicated, TAS (Tg(Pkd1)26Mtru) PMID:20053665; TAS (Pkd1<m1Bei>) PMID:11818962
- Pik3ca (phosphatidylinositol-4,5-bisphosphate 3-kinase catalytic subunit alpha): marker via orthology, IEA based on Pik3ca (Rno)
- Dzip1l (DAZ interacting protein 1-like): implicated, TAS (Dzip1l<warpy>) PMID:28530676
- Aqp1 (aquaporin 1): marker via orthology, IEA based on Aqp1 (Rno)
- Panx1 (pannexin 1): marker via orthology, IEA based on Panx1 (Rno)
- Slc4a2 (solute carrier family 4 (anion exchanger), member 2): marker via orthology, IEA based on Slc4a2 (Rno)
- Akt1 (Akt serine/threonine kinase 1): implicated via orthology, IEA based on Akt1 (Rno)
- Cftr (CF transmembrane conductance regulator): marker via orthology, IEA based on Cftr (Rno)
- Arl3 (ADP-ribosylation factor-like 3): implicated, TAS (Arl3<Gt(OST263303)Lex>) PMID:16565502
- Alg9 (ALG9 alpha-1,2-mannosyltransferase): implicated via orthology, IEA based on ALG9 (Hsa)
- Tsc1 (TSC complex subunit 1): implicated, TAS (Tsc1<tm1Djk>) PMID:18724376
- Cyp4a12b (cytochrome P450, family 4, subfamily a, polypeptide 12B): marker via orthology, IEA based on Cyp4a8 (Rno)
- Bicc1 (BicC family RNA binding protein 1): implicated, TAS (Bicc1<jcpk-bpk>) PMID:8476712; TAS (Bicc1<jcpk-bpk>) PMID:8341011; TAS (Bicc1<jcpk-bpk>) PMID:8887273; 4 more
- Nek1 (NIMA (never in mitosis gene a)-related expressed kinase 1): implicated, TAS (Nek1<kat>) PMID:9070925; TAS (Nek1<kat-2J>) PMID:9070925
- Eln (elastin): marker via orthology, IEA based on Eln (Rno)
- C3 (complement component 3): marker via orthology, IEA based on C3 (Hsa)
- Pkhd1: implicated, TAS (Pkhd1<tm2Cjwa>) PMID:22021705; TAS (Pkhd1<tm1Sswi>) PMID:18286309; TAS (Pkhd1<tm1Cjwa>) PMID:17519956; 3 more | implicated via orthology, IEA based on PKHD1 (Hsa); IEA based on PKHD1 (Hsa), Pkhd1 (Rno); IEA based on Pkhd1 (Rno)
- Tmem67 (transmembrane protein 67): implicated via orthology, IEA based on Tmem67 (Rno)
- Cyp4a30b (cytochrome P450, family 4, subfamily a, polypeptide 30b): marker via orthology, IEA based on Cyp4a3 (Rno)
- Cyp4a31 (cytochrome P450, family 4, subfamily a, polypeptide 31): marker via orthology, IEA based on Cyp4a1 (Rno)
- Ift88 (intraflagellar transport 88): implicated, TAS (Ift88<Tg737Rpw>) PMID:11062270; TAS (Ift88<Tg737Rpw>) PMID:15226261; TAS (Ift88<Tg737Rpw>) PMID:11773599; 3 more
- Ace (angiotensin I converting enzyme): marker via orthology, IEA based on Ace (Rno)
- Cd14 (CD14 antigen): marker via orthology, IEA based on CD14 (Hsa)

Shown not to apply (1):
- Pkhd1 : not implicated, TAS (Pkhd1<tm2Ggg>) PMID:37419448; TAS (Pkhd1<tm1Rbu>) PMID:15830394

Disease: autosomal recessive polycystic kidney disease
A polycystic kidney disease characterized by the presence of multiple cysts located in the kidney resulting from ciliopathy that disrupts the function of primary cilium, inherited in an autosomal recessive fashion.
Identifier: DOID:0110861
Synonyms: AR-PKD; ARPKD; autosomal recessive polycystic kidney; polycystic kidney disease, infantile, type I
Parent terms: is a autosomal recessive disease; is a polycystic kidney disease
Child terms with annotated genes: polycystic kidney disease 4 (1); polycystic kidney disease 5 (1)
